Organism: Gallus gallus
Source: Gene Ontology annotations
Aspect: molecular function
Evidence codes: IBA biological aspect of ancestor; IEA electronic annotation; ISS sequence or structural similarity

Genes annotated directly (3):
- RBM24 (RNA binding motif protein 24): enables, ISS
- RBM41 (RNA binding motif protein 41): enables, IBA
- RNPC3 (RNA binding region (RNP1, RRM) containing 3): enables, IBA

Genes annotated directly: enables, IEA (5):
- EP300 (E1A binding protein p300)
- LOC101749377 (heterogeneous nuclear ribonucleoprotein L-like)
- RBM20 (RNA binding motif protein 20)
- SOX9 (SRY-box 9)
- TARDBP (TAR DNA binding protein)

Further genes annotated to more specific terms (1):
ELAVL4

GO term: pre-mRNA intronic binding
Binding to an intronic sequence of a pre-messenger RNA (pre-mRNA).
Identifier: GO:0097157
Synonyms: pre-messenger RNA intronic binding; pre-mRNA intron binding
Parent terms: is a pre-mRNA binding
Child terms with annotated genes: pre-mRNA intronic pyrimidine-rich binding (1)
